Relations of Homo sapiens PLEKHG2 in MSigDB transcription factor motif sets, through Pathway Commons

PLEKHG2 has its expression controlled by AHR; EBF2; EGR1; EGR2; EGR3; EGR4; ETS1; LEF1; MAZ; OR5I1; POU2F1; SOX9; SP1; SPZ1; TEAD1.